# CERIUM

Organism: Homo sapiens
Source: DSigDB
Evidence: text mining of abstracts

Genes named with it (8):
- GPX1 (glutathione peroxidase 1): PMID 21787666, 19130280, 21289991, 21503700, 23416263, 24510415
- DNER (delta/notch like EGF repeat containing): PMID 22690146, 22121753, 20568699, 24734631, 25055699, 20153610
- ROS1 (ROS proto-oncogene 1, receptor tyrosine kinase): PMID 21780412, 21618676, 23740524, 22841920, 24650039, 24029552
- CASP3 (caspase 3): PMID 21195450, 21384496, 24140045, 24987704, 22707041
- CYLD (CYLD lysine 63 deubiquitinase): PMID 22130010, 20608706, 23035432, 24231324, 21145560, 21999986
- LDHA (lactate dehydrogenase A): PMID 23740524, 24034216, 24034216, 24510415, 23139204, 21656643
- SLC7A1 (solute carrier family 7 member 1): PMID 19828196, 24673655, 20369166, 24135455, 21704369, 21369578
- CFB (complement factor B): PMID 21589800, 24790937, 24015589, 23995554, 24806971
